# HDAC10 (histone deacetylase 10)

Organism: Homo sapiens
Source: TransmiR v3, literature

Repressed microRNAs (1):
- hsa-mir-223: HeLa, ChIP; PMID 33481334
